GO term: thiamine pyrophosphate transmembrane transporter activity
Species: Bos taurus
Database: Gene Ontology annotations
Description: Enables the transfer of thiamine pyrophosphate a substance from one side of a membrane to the other.
Identifier: GO:0090422
Synonyms: thiamine diphosphate transporter activity
Parent terms: is a thiamine transmembrane transporter activity; is a organophosphate ester transmembrane transporter activity; is a quaternary ammonium group transmembrane transporter activity
Aspect: molecular function
Evidence codes: IBA biological aspect of ancestor; IEA electronic annotation; ISS sequence or structural similarity

Genes annotated directly (2):
- SLC25A19 (solute carrier family 25 member 19): enables, ISS; IBA; IEA
- SLC44A4 (solute carrier family 44 member 4): enables, ISS; IBA
